Organism: Homo sapiens
Source: Harmonizome dataset DISEASES Text-mining Gene-Disease Association Evidence Scores
Set type: disease
Association: gene-disease associations from automated text-mining of biomedical literature
Measurement: association by text-mining

Genes (88):
AMELX, AMELY, ENAM, MMP20, AMBN, SACK1H, KLK4, TUFT1, DLX3, WDR72, FAM20A, CNNM4, MMP25, ROGDI, ODAPH, AMTN, HEBP1, WDR7, DSPP, SLC24A4, DUSP23, ARHGAP6, GJA1, CNNM1, ATE1,
MSX2, COL17A1, ITGB6, FAM20B, AIRE, LAMB3, DLX4, HMGN2, ODAM, DUSP26, SKP1, FAM20C, CNNM2, MSX1, DEDD, GRHL2, COPB2, PDLIM1, LAMC2, FLNB, SLC4A4, RAB4A, MNX1, ITSN1, HRAS,
CLCN5, ITGB4, KCNJ1, TRPV3, AXIN2, EVC2, LUM, KRT14, COL1A1, OFD1, COL1A2, CLCN7, MMAA, GALNT3, BACE1, PCNT, KLK5, ALPL, CNGA3, MEPE, PAX9, CACNA1C, KCNA5, HYLS1, ALPG,
ALPP, TIPARP, NHS, KCNJ2, TRPV6, UROS, ALB, GALNS, SP6, IBSP, FGF23, RAC2, HPX

Gene list: dental enamel hypoplasia
